ASH1L (ASH1 like histone lysine methyltransferase)
Homo sapiens, ChEA3 tissue library, osteoblast

Content: genes co-expressed with the factor in samples of this tissue

Co-expressed genes (300):
KMT2C, HECTD1, ZYG11B, ATG2B, BRD10, USP34, USP24, ZC3H11A, UBE4A, TNKS, SETX, TAOK1, BRAF, RANBP2, ZNF148, UBR5, TTC3, MYO9A, INO80D, NCOA2, VPS13D, ZMYM4, BPTF, DDX6, PHC3,
USF3, MON2, WDFY3, USP9X, ANKIB1, NOTCH2, DENND4C, ARFGEF1, ZNF236, ZBTB41, ZFYVE9, DNAJC13, EEA1, UBR2, BLTP1, WDR7, SBNO1, ANKRD17, RBM12B, NF1, PIKFYVE, TDRD3, SMG1, KMT2E, MED13,
LONP2, SPG11, TBC1D5, DMXL1, ELK4, KRIT1, TRAPPC8, TRAPPC11, MKLN1, FRS2, CEP350, ARHGEF12, KIDINS220, ERCC6L2, UBE4B, XRN1, ZNF800, VCPIP1, BTBD7, HERC1, UBN2, ARID2, PYGO1, HUWE1, ATMIN,
PLEKHM3, AKAP9, ZNF81, TMCC1, ZNF623, LMTK2, TPP2, CAMK2D, DSTYK, PRR14L, VPS13B, SNX13, SKIC3, ZNF780B, SNX30, DMXL2, CEP85L, NUFIP2, ZNF708, SLC30A7, SHPRH, KCTD18, KDM5A, VWA8, DOP1A,
SPIN1, SBF2, MIB1, LNPEP, ATXN7, FER, LCA5, TAF1, ARB2A, ATP9A, MGA, KIF27, PAN3, TENT2, ZKSCAN1, PDS5A, ZNF638, MBD5, FBXL4, ZNF75D, RAPGEF2, ANKRD12, XPR1, BIRC6, ARHGAP12,
MSL2, ZBED6, DDHD1, ZBTB1, LMBR1, RBMS3, ZNF407, KMT2A, ZXDB, LRRC37A16P, MAP3K2, MAN1A2, TULP4, CPLANE1, TASOR, MAP1A, CDH11, ECPAS, RLIM, ATAD2B, GPATCH2L, CSDE1, MIA3, RC3H1, NIPBL,
ACAP2, PTPN14, MYO1E, PHF20L1, EPM2AIP1, MTDH, ZXDA, ITSN2, STRN, MPDZ, ZNF354C, ARIH1, TRIP11, BRWD1, HMBOX1, CRYBG3, OSBPL8, ARHGAP32, GAPVD1, PTAR1, ARHGAP35, UTRN, CASD1, UGGT1, DENND1B,
ZNF417, AHNAK, ZZEF1, DOCK1, CHD9, ZNF252P, TMX2P1, UBR3, RIMKLBP2, PPP3CA, DNAJC16, NBPF1, PTPN13, JAK1, UBE3A, MED13L, CDK13, HOOK3, MLH3, ZNF398, ZNF12, SETD7, TRPM7, SCAF8, KCTD3,
RALGAPA1, VPS50, ZNF615, TJP1, ANKRD26, ZBTB37, CFAP97, FNDC3B, EBF1, ZKSCAN8, HELZ, ZSCAN20, PFN1P2, USP38, ALMS1, AKAP11, PIK3C2A, TRIM33, INO80, ZFP30, ZNF292, RP11-113D6.10, BIVM-ERCC5, UFL1, DDI2,
CMTR2, TRIM13, ZNF658, SEC31A, CAMSAP2, PCNX1, TMEM248, INVS, GSK3B, HYCC2, ZNF221, ZNF441, SETD2, STXBP5, RP11-274B21.1, HEATR5B, ARID4B, EXOC8, ZRANB1, KLF12, JMY, SMAD4, CDC42BPA, DENND4A, TET2,
BNC2, CSNK1A1, SPTBN1, EPS15, RASAL2, PRDM10, MIER1, RUFY3, JMJD1C, NCOR1, NSD1, ATM, ZNF570, PCDH18, DST, WASHC4, ZC2HC1A, TMX4, HAPSTR1, DYRK1A, SNRK, TUT7, HCFC2, TRIP12, SOCS6,
SPOPL, ZNF573, CHIC1, MYCBP2, MAP3K4, BICC1, USP47, ZNF644, SRPK2, RELCH, TOGARAM1, N4BP2, ZNF91, BNIP2, PDZD8, SLC16A7, IQGAP1, AFF4, RAB3GAP2, SP1, ICE1, MACF1, PPM1A, ULK2, RNF169
